Amyloidosis of peripheral nerves
Homo sapiens, Human Phenotype Ontology gene annotations

The presence of amyloid deposition in the nerves of the peripheral nervous system.

Identifier: HP:0100292
Parent terms: is a Abnormal peripheral nervous system morphology; is a Amyloid deposition by anatomical site

Genes with this phenotype in their diseases (2):
- PRNP (prion protein (Kanno blood group)): Inherited Creutzfeldt-Jakob disease (ORPHA:282166, occasional)
- B2M (beta-2-microglobulin): (OMIM:620659, 4/4); Variant ABeta2M amyloidosis (ORPHA:314652, occasional)
